# hepatitis b

Organism: Homo sapiens
Source: Harmonizome dataset DISEASES Text-mining Gene-Disease Association Evidence Scores
Set type: disease
Association: gene-disease associations from automated text-mining of biomedical literature
Measurement: association by text-mining

A viral infectious disease that results_in inflammation located_in liver, has_material_basis_in Hepatitis B virus, which is transmitted_by sexual contact, transmitted_by blood transfusions, and transmitted_by fomites like needles or syringes. The infection has_symptom fever, has_symptom fatigue, has_symptom loss of appetite, has_symptom nausea, has_symptom vomiting, has_symptom abdominal pain, has_symptom clay-colored bowel movements, has_symptom joint pain, and has_symptom jaundice. (Human Disease Ontology, DOID_2043)

Genes (400):
HBE1, AFP, IFNA1, GOT1, GOT2, CD4, IFNA2, ALB, CDSN, F2, LAMTOR5, AKR1B1, AKR1C2, IFNL3, SAG, HLA-A, GGT1, FBL, ALPG, ALPP, ALPL, SEM1, IL2, FBLL1, IFNA17,
F8, HLA-C, IFNA21, GGT2P, HLA-DPA1, EXTL3, DPT, SRY, CD79A, TP53, TNF, FOXP3, HLA-B, F9, FTH1, FTL, APOBEC3G, CARTPT, IL10, CD80, CD86, IFNB1, HLA-DPB1, TLR9, RAF1,
CSF2, FGL2, GPT, CPD, IFNAR2, IL7R, SERPINA5, SLC4A1, IFNAR1, IL2RA, MX1, KCTD9, ETV1, IL4, TF, VWCE, IGHV1-3, IL6, NELFCD, HP, HPR, HLA-DRB4, PRF1, IGHV3-30, CPSF4,
HLA-DRB1, TGFB1, CXCL10, TLR7, CD244, CTLA4, TLR2, NAA38, SOS1, GSTM1, KRAS, CD40, B2M, CLTC, HLA-DQA1, TLR3, B3GAT1, CCR5, SLC10A1, H2BC21, FASLG, CD69, CRP, MIMS2, LSM3,
INS, NCAM1, TNFRSF1B, IL17A, KRT18, LSM5, ASGR1, NSD2, HLA-DQB3, IL21, CD19, GPR173, HFE, APOA1, GPC3, HLA-DQB2, HADHB, GSTA1, MCTP1, CD83, IL18, GSTA3, GSTA2, ERVW-1, APOBEC3B,
GSTA4, PRRC2A, ISG20, CAND2, RIGI, IL1B, ABO, HMGN2, ASGR2, C3, SEPSECS, KLRK1, CLEC3A, GZMB, DDB1, RHOV, CLEC2B, PNPLA3, STAT1, PDLIM5, KRT7, CABIN1, TCF19, NANP, IFNG,
IDO1, PLAU, KLRC1, RCOR3, CXCL9, TLR4, CD27, ARB2A, CLEC10A, MMUT, VAT1L, TIMP1, NFIA, CD38, IL10RB, HGS, MIR223, MIR146A, HLA-DRB5, STPG1, CXCR5, TRIM37, GAPDH, DNA2, PCNA,
EHMT2, RIDA, TAPBP, FURIN, OAS1, TGM4, CD40LG, HLA-E, PDCD1, CCR7, PCSK4, FCRLB, SCNN1D, APOBEC3A, CR1, OR4F29, TIPE2, TRIM22, DLEC1, FOXM1, CYP2E1, LAMP1, IFNA13, BIN2, CP,
MOV10, GSTT4, GSTT1, URGCP, PTH, MCM8, KIR2DL3, APOH, TBX21, PDGFB, LACTB, IFI27, CDC26, TLR1, NFIB, MOB1B, HLA-DQB1, NEU2, TTR, CTNNB1, TSPO, ECHS1, HSPA8, CD58, REXO1L1P,
REV3L, KRT8, IL22, ICAM1, SERPINC1, PARD6G, HSF4, MYD88, GLB1, IFNGR1, MMP2, MTCH2, LGALS9, BCHE, TFDP3, HLA-G, HSP90B1, BTLA, FCN2, XRCC1, HSP90AA1, MYC, ARSI, MCM3AP, ZBTB12,
ZFP90, CISH, IFNL1, ZC3HAV1, CD5L, OR10K2, CD34, IRF7, KIF1B, MPIG6B, RRM1, PRTN3, CADPS, LCK, TERT, SIGLEC1, MIR21, HNRNPH3, GLUL, HSPA4, ENSA, TMX2, GAN, ACTG1, DCP2,
INPP5K, PLPP1, NFIC, NFIX, TSPAN33, GTF3A, PER1, POLN, SREBF1, MIRLET7C, APOB, ERAS, ZFP36, AKT1, ANAPC4, HMGB1, CD68, PSTPIP1, EPCAM, MICA, TNFSF10, PNMT, CD99, KMT2A, LEP,
DHX9, FOXP2, CD274, TUBA8, ZNF296, AZIN1, ANXA5, FAU, KLRC4, CREM, MTOR, FN1, KLRG1, VDR, OTUB1, MOB1A, DMGDH, F7, FCRL1, IFNL2, PSMD2, LSM2, GNLY, FAM215A, HLA-DMA,
BAG6, SH3BP5, CEMIP2, IGF2, ALKBH1, BIN3, RAE1, RNASEL, PIDD1, ITGAV, NDUFS4, DHFR, LAG3, RHOC, CCDC40, HEXA, C8G, UBE3C, EGF, COPS5, TAS1R1, SOCS3, RHD, SMYD3, ABHD2,
HNF1A, GOLPH3, NFKBIA, DYNLT4, C4A, MIA2, ILF3, TFRC, BCO1, RAB3IL1, MT1G, ID4, CYP1A2, MMP9, BICD1, TICAM2, SHB, TG, KIR2DL1, MEGF6, PIAS1, CMTM5, KRT19, GET4, GSPT2,
ADH1B, CCL3, HAMP, TNFRSF1A, NUP153, TRAF6, HRAS, NT5C3A, TMEM131, CDKN2A, CD209, CXCL11, NT5M, KLRC2, EPHX1, SRSF4, STAT2, MOGS, JUN, VWF, IGF1, GPX1, WRAP73, PPP1R12A, MDM2
